Gene list: HSD17B6
Species: Homo sapiens
Database: Enrichr library BioPlex 2017
Set type: proteins that physically interact with the named protein or belong to its complex
Resource: http://bioplex.hms.harvard.edu/

Genes (11):
- TATDN1 (TatD DNase domain containing 1)
- ATP12A (ATPase H+/K+ transporting non-gastric alpha2 subunit)
- SNX3 (sorting nexin 3)
- ATP2B2 (ATPase plasma membrane Ca2+ transporting 2)
- ATP2B4 (ATPase plasma membrane Ca2+ transporting 4)
- GNPNAT1 (glucosamine-phosphate N-acetyltransferase 1)
- ATP2B1 (ATPase plasma membrane Ca2+ transporting 1)
- ATP2B3 (ATPase plasma membrane Ca2+ transporting 3)
- PRTFDC1 (phosphoribosyl transferase domain containing 1)
- NME2P1 (NME2 pseudogene 1)
- PPP1R14B (protein phosphatase 1 regulatory inhibitor subunit 14B)
